# Niemann-Pick disease

Organism: Homo sapiens
Source: Enrichr library Rare Diseases AutoRIF Gene Lists
Set type: genes associated with a disease
Resource: https://amp.pharm.mssm.edu/geneshot/

Genes (135):
REN, CCL18, CASP1, NCR1, HP, IGF2R, DHCR24, TFEB, NANOG, CD14, HCRT, LAMP2, ACAT2, GBA1, CD63, MCOLN1, ANXA2, LAMP1, CYP11A1, MTOR, NR1H3, FAS, CTSD, PTGS2, ICAM1,
GLA, STAR, ARC, RHOA, LRRK2, GBA2, ABCG5, SMPD1, CCL3, CDK1, GALC, SNCA, NPC1, TLR4, ULK1, VIP, SOX10, CYP7A1, CAST, CHIT1, CTNS, RAB9A, ANXA6, BORA, GAA,
OSBP, LIPA, SRC, APP, CDK5R1, MMUT, PCSK9, ADORA1, CAV1, M6PR, CFTR, BDNF, ATP7B, SCAP, GSK3B, ABCG1, CDK4, CD1D, GAL, APOE, BECN1, NPC2, GFAP, POLE, ACAT1,
PRX, NPPC, MAPT, SOX2, CD4, PSAP, CDK5, PGD, SREBF1, TG, CAD, LDLR, CA2, CA1, PSEN1, HEXB, MSC, ABCA1, CD68, MIP, ABCB11, SREBF2, GAN, SHH, NPC1L1,
NUCLEOLIN, SQSTM1, GSTP1, CASP3, MC4R, COL1A1, CD36, SCARB1, KIT, BAX, TNF, EPM2A, C3, ABCG8, GALE, APOB, MAL, TYR, C6, APOD, UBC, TERT, LCAT, POR, GPI,
C2, BACE1, NPB, CCL2, MBP, PRKN, MAP2, CASP8, STARD3, BCR
